# SYNCRIP (synaptotagmin binding cytoplasmic RNA interacting protein)

Organism: Homo sapiens
Source: GTRD 20.06
Method: at least one ChIP-seq meta-cluster of the factor in the promoter, -1000 to +100 bp from the transcription start site

Bound genes (22):
- ABCA6 (ATP binding cassette subfamily A member 6)
- ANXA2 (annexin A2)
- AP001136.1
- BLCAP (BLCAP apoptosis inducing factor)
- CCL28 (C-C motif chemokine ligand 28)
- COL4A4 (collagen type IV alpha 4 chain)
- ENSG00000256817
- ENSG00000257126
- ENSG00000261239
- ESR1 (estrogen receptor 1)
- FAM53A (family with sequence similarity 53 member A)
- GDAP1L1 (ganglioside induced differentiation associated protein 1 like 1)
- GUSBP5 (GUSB pseudogene 5)
- IAH1 (isoamyl acetate hydrolyzing esterase 1 (putative))
- MBOAT2 (membrane bound glycerophospholipid O-acyltransferase 2)
- NNAT (neuronatin)
- PDE5A (phosphodiesterase 5A)
- PTHLH (parathyroid hormone like hormone)
- SDCBP (syndecan binding protein)
- SYCE1 (synaptonemal complex central element protein 1)
- TMEM11 (transmembrane protein 11)
- TMEM11-DT (TMEM11 divergent transcript)
